Therapeutic Target Database, clinical trial target

Drugs by highest clinical status
Phase 3: NKTR 214 (agonist); NKTR-214
Phase 2: AFTVac
Phase 1: Leukocyte interleukin (modulator)
Investigative: DAB-486-IL-2 (modulator)

Function: Receptor for interleukin-2. This beta subunit is involved in receptor mediated endocytosis and transduces the mitogenic signals of IL2. Probably in association with IL15RA, involved in the stimulation of neutrophil phagocytosis by IL15.
Class: Cytokine receptor
Synonyms: P70-75; Interleukin-2 receptor subunit beta; Interleukin-15 receptor subunit beta; IL15RB; IL-2RB; IL-2R subunit beta; IL-2 receptor subunit beta; IL-2 receptor; High affinity IL-2 receptor subunit beta; CD122
Gene: IL2RB
Target: Interleukin 2 receptor beta (IL2RB)
